GTP binding
Caenorhabditis elegans, Gene Ontology annotations

Binding to GTP, guanosine triphosphate.

Identifier: GO:0005525
Parent terms: is a guanyl ribonucleotide binding; is a purine ribonucleoside triphosphate binding; is a anion binding
Aspect: molecular function
Evidence codes: IBA biological aspect of ancestor; IDA direct assay; IEA electronic annotation; IMP mutant phenotype; ISS sequence or structural similarity; TAS traceable author statement

Genes annotated directly (14):
- rab-39 (Ras-related protein rab-39): enables, IDA PMID:23294242; IEA; IBA
- rho-1 (Ras-like GTP-binding protein rhoA): enables, IDA PMID:15814614; IEA; IBA
- rab-6.2 (Ras-related protein rab-6.2): enables, IMP PMID:22213799; IEA
- gpa-16 (Guanine nucleotide-binding protein alpha-16 subunit): enables, IEA; ISS PMID:10192394
- ced-10 (Ras-related protein ced-10): enables, IDA PMID:15814614; IDA PMID:7677998; IEA; IBA
- nst-1 (Guanine nucleotide-binding protein-like 3 homolog): enables, IEA; ISS
- drp-1 (Dynamin-1-like protein drp-1): enables, IEA; ISS PMID:10619028
- goa-1 (Guanine nucleotide-binding protein G(o) subunit alpha): enables, IDA PMID:17087737; IEA
- rab-11.1 (Ras-related protein rab-11.1): enables, TAS PMID:10508579; IEA; IBA
- rac-2 (Ras-related protein rac-2): enables, IDA PMID:15814614; IEA; IBA
- let-60 (Ras protein let-60): enables, IDA PMID:21482356; IEA
- cdc-42 (Cell division control protein 42 homolog): enables, IDA PMID:15814614; IDA PMID:8514766; IEA; IBA
- unc-132 (NadR/Ttd14 AAA domain-containing protein): enables, IBA
- pak-1 (Serine/threonine-protein kinase pak-1): enables, IDA PMID:8824291

Genes annotated directly: enables, IEA; IBA (54):
- aex-6 (small monomeric GTPase)
- arc-1 (E3 ubiquitin-protein ligase arc-1)
- arf-1 (ADP-ribosylation factor 1-like 2)
- arf-5 (ADP-ribosylation factor)
- arf-6 (ADP-ribosylation factor 6)
- arl-1 (ADP-ribosylation factor-like protein 1)
- arl-3 (ADP-ribosylation factor-like protein 3)
- arl-5 (ADP-ribosylation factor-like protein 5)
- arl-6 (ADP-ribosylation factor-like protein 6)
- atln-2 (GB1/RHD3-type G domain-containing protein)
- ben-1 (Tubulin beta chain)
- C02F5.3 (putative GTP-binding protein C02F5.3)
- C26E6.12 (OBG-type G domain-containing protein)
- chw-1 (CHp/Wrch Rho-like protein homolog)
- crp-1 (Cdc-42 Related Protein)
- evl-20 (ADP-ribosylation factor-like protein 2)
- F08G12.1 (Rab-like protein 6)
- F20D6.8 (GTP-binding protein Rheb)
- M01E5.2 (Mitochondrial ribosome-associated GTPase 2)
- mec-12 (Detyrosinated tubulin alpha-3 chain)
- mec-7 (Tubulin beta-1 chain)
- mig-2 (Ras-related C3 botulinum toxin substrate 1;Signal recognition particle protein)
- miro-1 (Mitochondrial Rho GTPase 1)
- R186.3 (ADP-ribosylation factor-related protein 1)
- rab-11.2 (Ras-related protein Rab-25)
- rab-30 (Ras-related protein Rab-30)
- rab-33 (Ras-related protein Rab-33)
- rab-35 (Ras-related protein Rab-35)
- rab-37 (RAB family)
- rabr-2 (Ras-related protein Rab-44)
- rabr-3 (Ras-related protein Rab-2A)
- rabr-4 (Ras-related protein Rab-2A)
- raga-1 (GTP-binding protein)
- ragc-1 (Ras-related GTP-binding protein C)
- rsef-1 (Ras and EF-hand domain-containing protein homolog)
- T28D6.6 (Developmentally-regulated GTP-binding protein 1;OBG-type G domain-containing protein)
- tba-1 (Tubulin alpha chain)
- tba-2 (Tubulin alpha-2 chain)
- tba-4 (Tubulin alpha chain)
- tba-5 (Tubulin alpha chain)
- tba-6 (Tubulin alpha chain)
- tba-7 (Tubulin alpha chain)
- tba-8 (Tubulin alpha-8 chain)
- tba-9 (Tubulin alpha chain)
- tbb-1 (Tubulin beta chain)
- tbb-2 (Tubulin beta-2 chain)
- tbb-4 (Tubulin beta-4 chain)
- tbb-6 (Tubulin beta chain)
- tbg-1 (Tubulin gamma chain)
- unc-108 (Ras-related protein Rab-2)
- W04C9.5 (GTP-binding protein)
- warf-1 (ADP-ribosylation factor 1-like 1)
- Y52B11A.4 (GTP-binding protein GEM)
- Y71H2AM.12 (Ras-related protein Rab-18)

Genes annotated directly: enables, IEA (91):
- unc-59 (Septin)
- arl-8 (ADP-ribosylation factor-like protein 8B)
- gpa-18 (G Protein, Alpha subunit)
- Y119D3B.14 (Tr-type G domain-containing protein)
- Y19D2B.1 (Tubulin_C domain-containing protein)
- noa-1 (G domain-containing protein)
- rab-8 (Ras-related protein Rab-8A)
- eat-3 (Dynamin-like GTPase OPA1, mitochondrial)
- ras-2 (R-RAS related)
- rap-3 (RAP homolog (vertebrate Rap GTPase family))
- rab-3 (Ras-related protein Rab-3)
- rap-1 (Ras-related protein Rap-1)
- D1081.4 (GTP-binding protein)
- rab-5 (small monomeric GTPase)
- eftu-2 (Tr-type G domain-containing protein)
- Y71F9AR.2 (small monomeric GTPase)
- Y61A9LA.10 (Bms1-type G domain-containing protein)
- eral-1 (GTPase Era, mitochondrial)
- eef-2 (Elongation factor 2)
- K10C3.5 (Elongation factor-like 1;Tr-type G domain-containing protein)
- mtg-1 (CP-type G domain-containing protein;Mitochondrial GTPase 1)
- B0207.6 (GPN-loop GTPase 2)
- rab-28 (Ras-related protein Rab-28)
- cgp-1 (GTP-binding protein cgp-1;GTP_EFTU_D3 domain-containing protein)
- eef-1A.2 (Elongation factor 1-alpha)
- drn-1 (GTP-binding protein drn-1)
- pck-1 (Phosphoenolpyruvate carboxykinase)
- hbs-1 (Tr-type G domain-containing protein)
- ran-1 (GTP-binding nuclear protein ran-1)
- rme-1 (Dynamin-type G domain-containing protein)
- gfm-1 (Elongation factor G, mitochondrial)
- ngp-1 (Nucleolar GTP-binding protein 2)
- T26C12.3 (RING-type domain-containing protein)
- sar-1 (Small COPII coat GTPase SAR1)
- efsc-1 (Tr-type G domain-containing protein)
- gpa-7 (Guanine nucleotide-binding protein alpha-7 subunit)
- erfa-3 (GTP-eEF1A C-terminal domain-containing protein;Tr-type G domain-containing protein)
- slfl-5 (Tr-type G domain-containing protein)
- ras-1 (R-RAS related)
- F46B6.6 (Tr-type G domain-containing protein)
- rab-10 (Ras-related protein Rab-10)
- pck-3 (phosphoenolpyruvate carboxykinase (GTP))
- rabr-1 (RAB family)
- pck-2 (Phosphoenolpyruvate carboxykinase)
- C52B11.5 (NF-kappa-B inhibitor-interacting Ras-like protein 1)
- rab-19 (Ras-related protein Rab-43)
- adss-1 (Adenylosuccinate synthetase)
- nog-1 (Nucleolar GTP-binding protein 1)
- rheb-1 (GTP-binding protein Rheb homolog 1)
- glo-1 (Ras-related protein Rab)
- odr-3 (Guanine nucleotide-binding protein alpha-17 subunit)
- tag-335 (Mannose-1-phosphate guanylyltransferase catalytic subunit beta)
- F38A1.8 (SRP54-type proteins GTP-binding domain-containing protein)
- rab-6.1 (Ras-related protein rab-6.1)
- rab-21 (Ras-related protein Rab-21)
- rab-18 (Ras-related protein Rab-18)
- ZK1236.1 (Translation factor GUF1 homolog, mitochondrial)
- C53H9.2 (Large subunit GTPase 1 homolog)
- kbrl-1 (NF-kappa-B inhibitor-interacting Ras-like protein)
- Y116A8C.10 (Rab-like protein 3)
- gpa-4 (Guanine nucleotide-binding protein alpha-4 subunit)
- gpa-3 (Guanine nucleotide-binding protein alpha-3 subunit)
- iffb-1 (Eukaryotic translation initiation factor 5B)
- unc-61 (Septin;Septin-type G domain-containing protein)
- rab-14 (Ras-related protein Rab-14)
- gsa-1 (Guanine nucleotide-binding protein G(s) subunit alpha)
- mtcu-1 (TrmE-type G domain-containing protein)
- ssr-2 (Sperm-Specific family, class R)
- rap-2 (small monomeric GTPase)
- ral-1 (small monomeric GTPase)
- dyn-1 (Dynamin)
- fzo-1 (Transmembrane GTPase fzo-1)
- ola-1 (Obg-like ATPase 1)
- F46B6.4 (Hflx-type G domain-containing protein)
- F21D5.7 (Signal recognition particle 54 kDa protein)
- arl-13 (ADP-ribosylation factor-like protein 13B)
- tufm-2 (protein-synthesizing GTPase)
- gex-4 (GPN-loop GTPase 3)
- gpa-17 (G Protein, Alpha subunit)
- eif-2gamma (protein-synthesizing GTPase)
- Y54E10BR.2 (ADP-ribosylation factor-related protein 1)
- eef-1A.1 (Elongation factor 1-alpha)
- ZK669.5 (GTP-binding protein Rheb;GTP-binding protein Rhes)
- gpa-2 (Guanine nucleotide-binding protein alpha-2 subunit)
- C56E6.2 (Ras-related protein Rab-21)
- rab-1 (RAB family)
- cnt-2 (Arf-GAP with ANK repeat and PH domain-containing protein cnt-2)
- exc-1 (IRG-type G domain-containing protein)
- rab-7 (Ras-related protein Rab-7a)
- mmaa-1 (Methylmalonic aciduria type A homolog, mitochondrial)
- sucg-1 (Succinate--CoA ligase)
